Organism: Homo sapiens
Source: ChEA3 tissue library, muscle
Content: genes co-expressed with the factor in samples of this tissue

Co-expressed genes (300):
NLRP4, TAF4B, FRG2B, FAM90A28P, HNRNPCL2, PRAMEF15, PRAMEF8, TRIM51BP, TRIM53CP, ZSCAN4, RP11-60C6.5, CTB-25J19.1, CCNA1, TRIM48, PRAMEF28P, SLC34A2, PRAMEF20, RFPL4B, TRIM43B, TRIM51, RPL7P35, FRG2, RP11-60C6.8, MBD3L5, RP11-432M8.8,
RP11-432M8.2, PRAMEF33, PRAMEF14, TRIM49B, ZNF217, PRAMEF26, RP11-432M8.17, RP11-554D14.4, TRIM43CP, RBBP6, TRIM43, RP11-321E2.13, RP11-366M4.8, RP11-60C6.6, RP11-432M8.13, RFPL2, ZSCAN5DP, NT5C1B-RDH14, AC073135.3, PNP, FAM90A27P, TRIM51DP, PRAMEF36P, PRR23D1, TPRX1,
RP11-432M8.11, CTC-512J14.5, SIAH1, TRIM49C, PRAMEF9, TRIM51HP, PRAMEF5, ZSCAN5C, HNRNPCL3, KLF18, KHDC1L, PRAMEF1, PRAMEF6, RP11-366M4.14, ALYREF, PRR23D2, PRAMEF12, ZNF705EP, ZNF280A, RFPL1, KDM4E, MBD3L2, TRIM51CP, NEUROG2, PRAMEF25,
RP11-56P9.11, KHDC1P1, RP11-265D19.6, NT5C1B, FRG2EP, TRIM64FP, TRIM64, HNRNPCL1, TRIM53BP, SSU72L4, DUXA, TPRX2, RP11-321E2.6, RP11-432M8.9, PRAMEF11, RP11-735A19.2, LEUTX, CLEC17A, TRIM51G, SSU72L5, FAM90A25P, ZSCAN5B, PRSS58, DNTT, AC004870.5,
ALPG, TRIM51FP, MBD3L3, RP11-123G9.1, PRAMEF13, CTC-360J11.5, TRIM53AP, DPPA3, ZNF705A, KRT19P1, C1DP2, RP11-707M1.9, PRAMEF10, PRAMEF17, RP11-506B6.7, TRIM51EP, CTD-2132H18.5, RP11-56P9.4, ZNF296, RP11-257K9.8, SNAI1P1, AC073135.2, TRIM64B, SSU72L2, CTC-287O8.1,
PRAMEF22, PRELID3BP4, STARP1, DBR1, PRAMEF7, RP11-313I2.10, FOXR1, PRAMEF18, FAM90A2P, TRIM49D1, ZNHIT6, FRG2C, RP11-1236K1.8, RFPL3S, RP11-321E2.5, RP11-366M4.19, PRELID3BP6, PRAMEF30P, ODC1, CTD-2325A15.3, B3GALNT2P1, NXF1, RP11-440D17.5, PRAMEF2, KLF17,
TRIM49D2, C1DP3, ZIM3, PSPN, DEFB119, ZNF679, RP11-63E5.1, CTC-360J11.6, PRAMEF27, RP11-321E2.11, ATP5PBP3, RP11-456P18.2, H1-6, RP11-321E2.10, RP11-107P7.1, RP11-738O11.9, RP11-351I21.7, PRAMEF4, TRIM64EP, RP11-219H23.2, KLHL15, RP11-1217F2.22, ZNF705D, RP11-360K13.2, SPTY2D1,
FAM90A17, ZNF705G, RP11-88I21.1, RP11-72M10.5, NFYA, RFPL3, RBMXP4, USP29, USP17L7, KRT8P50, PRAMEF32P, MAP2K4P1, C1DP4, ATP5PBP7, TFIP11, FAM90A23, RP11-440D17.1, AL008723.1, GTF2F1, PHB1P11, RP11-313I2.7, RP11-471N19.1, ZNF735, CT476828.11, CT476828.22,
FAM90A10, SIRT1, RP11-432M8.19, PIGHP1, FBXO33, FRG2FP, INSM1, PTP4A1, SNIP1, USP17L8, TRIM49, BRDTP1, RP11-1195F20.7, AC084121.17, ZNF214, CHMP4BP1, RFPL4A, PHLPP1, SYNJ1, SSU72L6, PRAMEF35P, AC018892.8, YTHDC1, RP11-10F11.3, SPANXN3,
SRSF8, RP11-432M8.12, CKBP1, RP11-432M8.3, EOMES, DHX8, PRR20C, AC009237.4, CTR9, FOXO1B, PRAMEF34P, DUSP21, OR2W6P, UBTFL7, CTB-14A14.2, RP11-72M10.8, ZNF654, BECN2, SCB-64M4.1, ARC, RP11-163O19.16, AL031601.4, DUXB, DDIAS, RFPL4AL1,
PRR20A, PRR20B, PRR20D, PRR20E, PRELID3BP7, HMGB3P23, FAHD2P1, RP11-357K9.2, TRIM60, CCR8, FAM90A13, KRT18P63, UBTFL6, SLC10A4, RP11-292I17.1, PAPOLG, BHLHE22, AHCTF1, SETP21, PRAMEF31P, RP11-435F17.3, TRIM36, EEF1A1P36, SPAG11A, RP11-365H23.1,
USP17L2, RP11-392O18.2, OR2B6, PKN2, OXSR1, TRPC5OS, FAM218A, RP1-131F15.2, EMBP1, PRR4, RP11-170L3.4, UBTFL5, RBBP5, SBNO1, TRIM64DP, RP11-680E19.2, RNGTT, MED17, AP000648.3, OR10H1, ZNF14, UBTFL1, SPMAP2, SPANXN5, UTS2

Transcription factor: ZNF551 (zinc finger protein 551)
